# glucose:sodium symporter activity (GO:0005412)

Organism: Mus musculus
Source: miEAA, GO Annotations indirect mature

microRNAs (9):
mmu-miR-1955-3p, mmu-miR-3074-1-3p, mmu-miR-3086-3p, mmu-miR-3473c, mmu-miR-370-3p, mmu-miR-683, mmu-miR-714, mmu-miR-743a-3p, mmu-miR-743b-3p
